Organism: Homo sapiens
Source: DISEASES (Jensen lab), knowledge channel; confidence from 1 to 5

Genes annotated directly (1):
- PRL (prolactin): confidence 4, AmyCo

Term: pituitary adenoma
A pituitary gland benign neoplasm that derives from glandular epithelial cells.
Identifier: DOID:3829
Synonyms: adenoma of the pituitary gland; pituitary adenomas; pituitary gland adenoma
Parent terms: is a pituitary gland benign neoplasm; is a adenoma
Child terms with annotated genes: functioning pituitary adenoma (1)
